Organism: Escherichia coli K-12
Source: Gene Ontology annotations
Aspect: molecular function
Evidence codes: IDA direct assay

Genes annotated directly (1):
- kup (K(+):H(+) symporter Kup): enables, IDA PMID:11682179

GO term: potassium:proton symporter activity
Enables the transfer of a solute or solutes from one side of a membrane to the other according to the reaction: K+(out) + H+(out) = K+(in) + H+(in).
Identifier: GO:0015387
Synonyms: potassium:hydrogen symporter activity
Parent terms: is a potassium ion transmembrane transporter activity; is a solute:proton symporter activity
